# folic acid transport

Organism: Homo sapiens
Source: Harmonizome dataset GO Biological Process Annotations 2015
Set type: biological process

The directed movement of folic acid (pteroylglutamic acid) into, out of or within a cell, or between cells, by means of some agent such as a transporter or pore. Folic acid is widely distributed as a member of the vitamin B complex and is essential for the synthesis of purine and pyrimidines. (Gene Ontology, GO_0015884)

Genes (8):
SLC19A1, FOLR3, SLC46A1, SLC19A2, FOLR1, SLC25A32, PDPN, FOLR2

Link: http://amigo.geneontology.org/amigo/term/GO:0015884
